# regulation of neurotransmitter receptor localization to postsynaptic specialization membrane

Organism: Homo sapiens
Source: SynGO

Annotated genes (20):
- TNIK (TRAF2 and NCK interacting kinase): PMID 23035106 (intacttissue, patchclamp, ip, knockout, antibody)
- GHSR (growth hormone secretagogue receptor): PMID 24367106 (intacttissue, cultneuron, confocal, patchclamp, wb, antagonist)
- CAMK2A (calcium/calmodulin dependent protein kinase II alpha): PMID 12202034 (intacttissue, patchclamp, overexpression)
- KALRN (kalirin RhoGEF kinase): PMID 18031682 (cultneuron, confocal, patchclamp, rnai, overexpression)
- NETO2 (neuropilin and tolloid like 2): PMID 28717010 (intacttissue, patchclamp, overexpression)
- GSK3B (glycogen synthase kinase 3 beta): PMID 23864697 (intacttissue, cultneuron, confocal, patchclamp, rnai, overexpression)
- GPC4 (glypican 4): PMID 22722203 (cultneuron, confocal, patchclamp, knockout, rnai, overexpression)
- MAP2K1 (mitogen-activated protein kinase kinase 1): PMID 12202034 (intacttissue, patchclamp, antagonist)
- ADAM10 (ADAM metallopeptidase domain 10): PMID 21123580 (intacttissue, cultneuron, confocal, patchclamp, antagonist)
- GPC6 (glypican 6): PMID 22722203 (cultneuron, confocal, patchclamp, rnai, overexpression)
- IQSEC2 (IQ motif and Sec7 domain ArfGEF 2): PMID 27009485 (cultneuron, confocal, patchclamp, rnai, overexpression)
- HRAS (HRas proto-oncogene, GTPase): PMID 12202034 (intacttissue, patchclamp, overexpression)
- MAGI2 (membrane associated guanylate kinase, WW and PDZ domain containing 2): PMID 22593065 (cultneuron, confocal, rnai, overexpression, antibody)
- DAG1 (dystroglycan 1): PMID 27707967 (intacttissue, confocal, knockout)
- NBEA (neurobeachin): PMID 29847800 (cultneuron, nonneuron, confocal, overexpression, antibody)
- RAP1A (RAP1A, member of RAS oncogene family): PMID 12202034 (intacttissue, patchclamp, overexpression)
- RAPGEF4 (Rap guanine nucleotide exchange factor 4): PMID 19734897 (cultneuron, confocal, patchclamp, ip, rnai)
- PAK1;PAK2;PAK3: PMID 15295021 (intacttissue, wffluo, generic, knockout); PMID 15295021 (intacttissue, wffluo, knockout)
- OGT (O-linked N-acetylglucosamine (GlcNAc) transferase): PMID 28143929 (cultneuron, confocal, wb, knockout, overexpression, antibody)
- PRKCZ (protein kinase C zeta): PMID 18667614 (intacttissue, patchclamp, field, overexpression)

GO term: GO:0098696
